Organism: Arabidopsis thaliana
Source: Gene Ontology annotations
Aspect: biological process
Evidence codes: ISS sequence or structural similarity

Genes annotated directly (1):
- APG7 (ThiF family protein): acts upstream of or within, ISS PMID:12070171

Further genes annotated to more specific terms (5):
- AGG2 (G-protein gamma subunit 2)
- AT2G33640 (DHHC-type zinc finger family protein)
- GG1 (Ggamma-subunit 1)
- NMT1 (myristoyl-CoA:protein N-myristoyltransferase)
- PCAP1 (plasma-membrane associated cation-binding protein 1)

GO term: protein lipidation
The covalent attachment of lipid groups to an amino acid in a protein.
Identifier: GO:0006497
Synonyms: lipid:protein modification; protein amino acid lipidation
Parent terms: is a protein modification process; part of lipoprotein biosynthetic process
Child terms with annotated genes: N-terminal protein lipidation (2); protein palmitoylation (3); protein myristoylation (2)
